Organism: Homo sapiens
Source: Gene Ontology annotations
Aspect: biological process
Evidence codes: IEA electronic annotation; ISS sequence or structural similarity

Genes annotated directly (1):
- RBPJ (recombination signal binding protein for immunoglobulin kappa J region): involved in, ISS; IEA

Further genes annotated to more specific terms (3):
SPTBN4, NRP1, DLL1

GO term: blood vessel endothelial cell fate specification
The process involved in the specification of identity of a blood vessel endothelial cell. Once specification has taken place, a cell will be committed to differentiate down a specific pathway if left in its normal environment. A blood vessel endothelial cell is an endothelial cell of the vascular tree, which includes blood vessels and lymphatic vessels.
Identifier: GO:0097101
Parent terms: is a endothelial cell fate specification; part of blood vessel endothelial cell fate commitment
Child terms with annotated genes: endothelial tip cell fate specification (2); endothelial stalk cell fate specification (1)
